Disease: hypertrophic cardiomyopathy 2
Species: Homo sapiens
Database: Rat Genome Database disease ontology annotations
Description: A familial hypertrophic cardiomyopathy that has material basis in heterozygous mutation in the cardiac troponin-T2 gene (TNNT2).
Identifier: DOID:0110308
Synonyms: cardiomyopathy familial hypertrophic 2; CMH2
Parent terms: is a familial hypertrophic cardiomyopathy
Evidence codes: EXP inferred from experiment; IAGP association of genotype and phenotype; ISS sequence or structural similarity

Genes annotated directly (6):
- TNNT2 (troponin T2, cardiac type): EXP from CTD; IAGP from ClinVar; IAGP from OMIM; 37 more
- MYH6 (myosin heavy chain 6): IAGP from ClinVar
- TTN (titin): IAGP from ClinVar; IAGP from ClinVar PMID:23861362; IAGP from ClinVar PMID:25741868
- NEBL (nebulette): IAGP from ClinVar
- ANKRD1 (ankyrin repeat domain 1): IAGP from ClinVar PMID:19608031
- JPH2 (junctophilin 2): IAGP from ClinVar
